Relations of Homo sapiens BICD2 in curated interaction databases, through Pathway Commons

BICD2 interacts with AAK1 (BioGRID) [PMID 28718761]; ABI2 (BioGRID) [PMID 28718761]; ABL2 (BioGRID) [PMID 28718761]; ACTR1A (IntAct/BioGRID) [PMID 11483508, 30021884, 34079125]; ACTR3 (BioGRID) [PMID 28718761]; ADISSP (BioGRID) [PMID 28718761]; AFDN (BioGRID) [PMID 28718761]; ALDH1A2 (BioGRID) [PMID 28718761]; ALK (BioGRID) [PMID 16105984]; ALMS1 (BioGRID) [PMID 28718761]; ANKS1A (BioGRID) [PMID 28718761]; ANXA2 (BioGRID) [PMID 28718761]; ARF3 (BioGRID) [PMID 28718761]; ARFGAP2 (BioGRID) [PMID 28718761]; ARFGAP3 (BioGRID) [PMID 28718761]; ARFIP2 (BioGRID) [PMID 28718761]; ARHGAP1 (BioGRID) [PMID 28718761]; ARHGAP12 (BioGRID) [PMID 28718761]; ARHGAP45 (IntAct/BioGRID) [PMID 32296183]; ARHGEF15 (IntAct/BioGRID) [PMID 30021884]; ARPC2 (BioGRID) [PMID 28718761]; ARPC3 (BioGRID) [PMID 28718761]; ARPC5 (BioGRID) [PMID 28718761]; ASAP1 (BioGRID) [PMID 28718761]; ATG13 (BioGRID) [PMID 28718761].
BICD2 interacts with ATG16L1 (BioGRID) [PMID 37689310]; ATP6V1A (BioGRID) [PMID 28718761]; AVEN (BioGRID) [PMID 28718761]; BAIAP2 (BioGRID) [PMID 28718761]; BAIAP2L1 (BioGRID) [PMID 28718761]; BCCIP (BioGRID) [PMID 28718761]; BFSP1 (BioGRID) [PMID 33961781]; BICD1 (BioGRID/HPRD) [PMID 16473624, 28718761, 33961781]; BIN3 (BioGRID) [PMID 28718761]; BORA (BioGRID) [PMID 28718761]; BORCS6 (IntAct/BioGRID) [PMID 26186194, 28514442, 33961781, 34079125]; BSDC1 (BioGRID) [PMID 28718761]; C1orf198 (BioGRID) [PMID 28718761]; C2CD3 (BioGRID) [PMID 28718761]; CALD1 (BioGRID) [PMID 28718761]; CAMSAP1 (BioGRID) [PMID 28718761]; CAMSAP2 (BioGRID) [PMID 28718761]; CAPN2 (BioGRID) [PMID 35831314]; CAPN6 (IntAct/BioGRID) [PMID 28514442, 33961781]; CAPZA1 (BioGRID) [PMID 28718761]; CAPZB (BioGRID) [PMID 28718761]; CARD8 (BioGRID) [PMID 28718761]; CASP9 (BioGRID) [PMID 28718761]; CAVIN1 (BioGRID) [PMID 35831314]; CBR3 (IntAct/BioGRID) [PMID 32296183, 35914814].
BICD2 interacts with CC2D1A (BioGRID) [PMID 28718761]; CCDC138 (BioGRID) [PMID 28718761]; CCDC187 (BioGRID) [PMID 32296183]; CCDC50 (BioGRID) [PMID 28718761]; CCDC85C (BioGRID) [PMID 28718761]; CCHCR1 (IntAct/BioGRID) [PMID 32296183]; CD2AP (BioGRID) [PMID 28718761]; CDV3 (BioGRID) [PMID 28718761]; CENPE (BioGRID) [PMID 28718761]; CEP128 (IntAct/BioGRID) [PMID 26638075]; CEP135 (BioGRID) [PMID 34079125]; CEP170B (BioGRID) [PMID 28718761]; CEP192 (BioGRID) [PMID 28718761]; CEP41 (BioGRID) [PMID 28718761]; CEP55 (BioGRID) [PMID 28718761]; CFTR (IntAct) [PMID 36012204]; CHORDC1 (BioGRID) [PMID 28718761]; CIAPIN1 (BioGRID) [PMID 28718761]; CLINT1 (BioGRID) [PMID 28718761]; CLIP1 (BioGRID) [PMID 35271311]; CLTB (BioGRID) [PMID 34079125]; CNN2 (BioGRID) [PMID 28718761]; CNN3 (BioGRID) [PMID 28718761]; COG6 (IntAct/BioGRID) [PMID 28514442, 33961781]; COPS3 (BioGRID) [PMID 33961781].
BICD2 interacts with COPZ1 (BioGRID) [PMID 28718761]; CORO1A (IntAct/BioGRID) [PMID 26186194, 28514442, 33961781]; CORO1B (BioGRID) [PMID 28718761]; CPNE5 (IntAct/BioGRID) [PMID 28514442, 33961781]; CRTC1 (BioGRID) [PMID 28718761]; CSDE1 (BioGRID) [PMID 28718761]; CSNK1D (BioGRID) [PMID 28718761]; CSNK1E (BioGRID) [PMID 28718761]; CTTN (BioGRID) [PMID 28718761]; CUL3 (BioGRID) [PMID 28718761]; CZIB (BioGRID) [PMID 33961781]; DBNL (BioGRID) [PMID 28718761]; DCTN1 (BioGRID/HPRD) [PMID 11483508, 16473624, 22956769, 28718761]; DCTN2 (BioGRID/HPRD) [PMID 11483508, 22956769, 34079125]; DCX (IntAct/BioGRID) [PMID 32296183]; DDX3X (BioGRID) [PMID 28718761, 35831314]; DIS3L (BioGRID) [PMID 28718761]; DNAH5 (IntAct/BioGRID) [PMID 30021884]; DNMBP (BioGRID) [PMID 28718761]; DOCK4 (BioGRID) [PMID 28718761]; DPH5 (BioGRID) [PMID 28718761]; DPYSL2 (BioGRID) [PMID 28718761]; DPYSL3 (BioGRID) [PMID 28718761]; DPYSL4 (BioGRID) [PMID 28718761]; DPYSL5 (BioGRID) [PMID 28718761].
BICD2 interacts with DSCR9 (IntAct) [PMID 35914814]; DYNC1H1 (IntAct/BioGRID) [PMID 11483508, 22956769, 25512093, 28718761]; DYNC1I1 (IntAct/BioGRID) [PMID 11483508, 22956769, 23664119, 28718761]; DYNC1I2 (BioGRID) [PMID 28718761, 34079125]; DYNC1LI1 (BioGRID) [PMID 22956769, 28718761]; DYNC1LI2 (BioGRID) [PMID 28718761]; DYRK1A (BioGRID) [PMID 31024071]; ECE1 (BioGRID) [PMID 28718761]; EDF1 (BioGRID) [PMID 28718761]; EFHD2 (BioGRID) [PMID 28718761]; EIF2A (BioGRID) [PMID 28718761]; EIF2D (BioGRID) [PMID 28718761]; EIF3G (BioGRID) [PMID 28718761]; EIF4B (BioGRID) [PMID 28718761]; EIF4ENIF1 (BioGRID) [PMID 28718761]; EIF4H (BioGRID) [PMID 28718761]; EIF5A (BioGRID) [PMID 28718761, 35831314]; ELOF1 (BioGRID) [PMID 35831314]; ENAH (BioGRID) [PMID 28718761]; EPS8 (BioGRID) [PMID 28718761]; ERC1 (BioGRID) [PMID 28718761]; EXOSC2 (BioGRID) [PMID 28718761]; EXOSC6 (BioGRID) [PMID 28718761]; EXOSC7 (BioGRID) [PMID 28718761]; FAM110A (IntAct/BioGRID) [PMID 32296183].
BICD2 interacts with FAM161A (IntAct/BioGRID) [PMID 32296183]; FAM161B (IntAct/BioGRID) [PMID 32296183]; FAM50B (IntAct/BioGRID) [PMID 32296183]; FAM83B (BioGRID) [PMID 28718761]; FAS (BioGRID) [PMID 34917906]; FBXO32 (BioGRID) [PMID 33462405]; FCHO2 (BioGRID) [PMID 28718761]; FERMT2 (BioGRID) [PMID 28718761]; FHL1 (BioGRID) [PMID 28718761]; FLAD1 (BioGRID) [PMID 33961781]; FOXO3 (BioGRID) [PMID 28718761]; FPGS (BioGRID) [PMID 28718761]; FXR2 (BioGRID) [PMID 28718761]; GAMT (BioGRID) [PMID 28718761]; GARRE1 (BioGRID) [PMID 28718761]; GDI2 (BioGRID) [PMID 28718761]; GPATCH1 (BioGRID) [PMID 28718761]; GPBP1 (BioGRID) [PMID 28718761]; GPN1 (BioGRID) [PMID 28718761]; GRIPAP1 (BioGRID) [PMID 28718761]; GRK2 (BioGRID) [PMID 28718761]; GSK3B (HPRD) [PMID 17139249]; H1-1 (IntAct/BioGRID) [PMID 30021884]; H1-2 (IntAct/BioGRID) [PMID 30021884]; H1-4 (IntAct/BioGRID) [PMID 30021884].
BICD2 interacts with H1-5 (IntAct/BioGRID) [PMID 30021884]; H2BC21 (IntAct/BioGRID) [PMID 30021884]; H2BC9 (IntAct/BioGRID) [PMID 30021884]; H3-4 (IntAct/BioGRID) [PMID 30021884]; H3-7 (BioGRID) [PMID 30021884]; H3C13 (IntAct) [PMID 30021884]; H3C14 (IntAct) [PMID 30021884]; H3C15 (IntAct) [PMID 30021884]; HBS1L (BioGRID) [PMID 28718761]; HDAC1 (BioGRID) [PMID 34709266]; HDAC4 (IntAct/BioGRID) [PMID 32296183]; HERC2 (BioGRID) [PMID 25476789, 28718761, 33961781]; HNRNPH1 (BioGRID) [PMID 26760575]; HROB (BioGRID) [PMID 28718761]; HSD17B4 (BioGRID) [PMID 28718761]; HSPD1 (BioGRID) [PMID 28718761]; HSPH1 (BioGRID) [PMID 28718761]; IBTK (BioGRID) [PMID 28718761]; IFT22 (BioGRID) [PMID 28718761]; IL17F (BioGRID) [PMID 33961781]; IST1 (BioGRID) [PMID 28718761]; ITSN1 (BioGRID) [PMID 28718761]; JPT2 (BioGRID) [PMID 28718761]; KATNB1 (BioGRID) [PMID 28718761]; KDM1A (BioGRID) [PMID 34709266].
BICD2 interacts with KIAA1191 (BioGRID) [PMID 28718761]; KIAA1217 (BioGRID) [PMID 28718761]; KIAA1671 (BioGRID) [PMID 28718761]; KIF2B (IntAct/BioGRID) [PMID 30021884]; KIF7 (BioGRID) [PMID 28718761]; KLHL22 (BioGRID) [PMID 28718761]; KLHL9 (BioGRID) [PMID 28718761]; KPNB1 (BioGRID) [PMID 28718761]; KRT18 (BioGRID) [PMID 34079125]; KRT8 (BioGRID) [PMID 34079125]; KXD1 (BioGRID) [PMID 33961781]; LASP1 (BioGRID) [PMID 28718761]; LCP1 (BioGRID) [PMID 28718761]; LIMD1 (BioGRID) [PMID 28718761]; LNX1 (IntAct/BioGRID) [PMID 32296183]; LRCH2 (BioGRID) [PMID 28718761]; LRRK2 (IntAct/BioGRID) [PMID 31046837]; LSM12 (BioGRID) [PMID 28718761]; LTV1 (BioGRID) [PMID 28718761]; LUZP1 (BioGRID) [PMID 28718761]; MACO1 (BioGRID) [PMID 28718761]; MAGI3 (BioGRID) [PMID 28718761]; MAML2 (BioGRID) [PMID 28718761]; MAP4K3 (BioGRID) [PMID 28718761]; MAP4K4 (BioGRID) [PMID 28718761].
BICD2 interacts with MAP7D2 (BioGRID) [PMID 28718761]; MAPRE1 (BioGRID) [PMID 28718761, 35271311]; MAST2 (BioGRID) [PMID 28718761]; MAST4 (IntAct/BioGRID) [PMID 30021884]; MBNL1 (BioGRID) [PMID 33961781]; MFAP1 (IntAct/BioGRID) [PMID 30021884, 32296183]; MIB1 (BioGRID) [PMID 28718761]; MICALL1 (BioGRID) [PMID 28718761]; MIS18A (IntAct/BioGRID) [PMID 28514442, 33961781]; MOS (IntAct/BioGRID) [PMID 32296183]; MOSPD2 (IntAct) [PMID 29858488]; MTMR14 (BioGRID) [PMID 28718761]; MTMR2 (BioGRID) [PMID 28718761]; MTMR6 (BioGRID) [PMID 28718761]; MTMR9 (BioGRID) [PMID 28718761]; MVB12A (BioGRID) [PMID 28718761]; NAP1L1 (BioGRID) [PMID 28718761]; NAP1L4 (BioGRID) [PMID 28718761]; NCDN (BioGRID) [PMID 28718761]; NCKAP1 (BioGRID) [PMID 28718761]; NDC80 (BioGRID) [PMID 28718761, 34079125]; NEDD1 (BioGRID) [PMID 28718761]; NEDD9 (IntAct) [PMID 20360068]; NEFL (IntAct/BioGRID) [PMID 28514442, 33961781]; NEFM (BioGRID) [PMID 34079125].
BICD2 interacts with NEK9 (IntAct/BioGRID/HPRD) [PMID 11864968, 30021884]; NEURL4 (BioGRID) [PMID 28718761, 33961781]; NFATC3 (BioGRID) [PMID 28718761]; NFKB1 (BioGRID) [PMID 28718761]; NFX1 (BioGRID) [PMID 28718761]; NIN (BioGRID) [PMID 28718761]; NMT1 (BioGRID) [PMID 28718761]; NUDT5 (BioGRID) [PMID 28718761]; NUP107 (BioGRID) [PMID 35831314]; NUP133 (BioGRID) [PMID 35831314]; NUP153 (BioGRID) [PMID 35831314]; NUP160 (BioGRID) [PMID 35831314]; NUP205 (BioGRID) [PMID 35831314]; NUP43 (BioGRID) [PMID 28718761]; NUP62 (BioGRID) [PMID 28718761, 35831314]; NUP88 (BioGRID) [PMID 28718761, 35831314]; NUP93 (BioGRID) [PMID 35831314]; NUP98 (BioGRID) [PMID 35831314]; NXF1 (BioGRID) [PMID 34133714]; OCIAD1 (BioGRID) [PMID 28718761]; OCRL (BioGRID) [PMID 28718761]; ORC6 (IntAct/BioGRID) [PMID 26186194, 28514442, 33961781]; PAFAH1B1 (BioGRID) [PMID 22956769]; PAIP1 (BioGRID) [PMID 28718761]; PARD3B (BioGRID) [PMID 28718761].
BICD2 interacts with PATL1 (BioGRID) [PMID 28718761]; PAWR (BioGRID) [PMID 28718761]; PCBP1 (BioGRID) [PMID 28718761]; PCBP2 (BioGRID) [PMID 28718761]; PCM1 (IntAct/BioGRID) [PMID 26638075, 34079125, 34133714]; PCMT1 (BioGRID) [PMID 28718761]; PDAP1 (BioGRID) [PMID 28718761]; PDCL3 (BioGRID) [PMID 28718761]; PDLIM1 (BioGRID) [PMID 28718761]; PDLIM3 (BioGRID) [PMID 28718761]; PDLIM5 (BioGRID) [PMID 28718761]; PDLIM7 (BioGRID) [PMID 28718761]; PEBP1 (BioGRID) [PMID 28718761]; PGAM1 (BioGRID) [PMID 28718761]; PHF21A (BioGRID) [PMID 34709266]; PIBF1 (BioGRID) [PMID 28718761]; PIH1D1 (BioGRID) [PMID 28718761]; PIN1 (BioGRID) [PMID 28718761]; PIN4 (BioGRID) [PMID 28718761]; PKD1L1 (BioGRID) [PMID 28718761]; PLEC (BioGRID) [PMID 28718761]; PLEKHA7 (BioGRID) [PMID 28718761]; PLK1 (IntAct/BioGRID) [PMID 19596235, 25659891, 26186194, 26291670, 28514442, 28718761 and 2 more]; PLS3 (BioGRID) [PMID 28718761]; PMF1 (IntAct/BioGRID) [PMID 28514442, 32296183, 33961781].
BICD2 interacts with POC5 (BioGRID) [PMID 28718761]; POLDIP3 (BioGRID) [PMID 32296183]; PPIP5K2 (BioGRID) [PMID 28718761]; PPP1R18 (IntAct/BioGRID) [PMID 32296183]; PPP1R2 (BioGRID) [PMID 28718761]; PPP1R7 (BioGRID) [PMID 28718761]; PPP1R8 (BioGRID) [PMID 28718761]; PPP2R3A (BioGRID) [PMID 28718761]; PPP2R5D (BioGRID) [PMID 28718761]; PRC1 (BioGRID) [PMID 34133714]; PRKN (BioGRID) [PMID 35987950]; PRPF18 (IntAct/BioGRID) [PMID 32296183]; PRPF31 (IntAct/BioGRID) [PMID 32296183, 34133714]; PRPF6 (BioGRID) [PMID 34133714]; PRPH (BioGRID) [PMID 34079125]; PSME1 (BioGRID) [PMID 28718761]; PTPN14 (BioGRID) [PMID 28718761]; PTPN2 (BioGRID) [PMID 27432908]; PTPN23 (BioGRID) [PMID 28718761]; PXN (BioGRID) [PMID 28718761]; RAB11A (BioGRID) [PMID 34079125, 37232246]; RAB6A (IntAct/BioGRID/HPRD) [PMID 12447383, 16473624, 23664119]; RAB6B (IntAct/BioGRID) [PMID 32296183]; RANBP2 (IntAct/DIP/BioGRID) [PMID 20386726, 28718761, 35831314]; RANGAP1 (BioGRID) [PMID 28718761].
BICD2 interacts with RAPH1 (BioGRID) [PMID 28718761]; RBM22 (BioGRID) [PMID 34133714]; RBM41 (IntAct/BioGRID) [PMID 32296183]; RET (BioGRID) [PMID 26638075, 34079125, 34133714]; RGPD1 (BioGRID) [PMID 28718761, 33961781]; RGPD2 (BioGRID) [PMID 28718761, 33961781]; RGPD5 (BioGRID) [PMID 33961781]; RGPD6 (BioGRID) [PMID 33961781]; RGPD8 (BioGRID) [PMID 33961781]; RINL (BioGRID) [PMID 28718761]; RPAP3 (BioGRID) [PMID 28718761]; RPP25L (BioGRID) [PMID 28718761]; RPS6KB1 (BioGRID) [PMID 28718761]; RRM2 (BioGRID) [PMID 28718761]; RTKN (BioGRID) [PMID 28718761]; SASS6 (BioGRID) [PMID 28718761]; SEPTIN6 (BioGRID) [PMID 28718761]; SEPTIN7 (BioGRID) [PMID 28718761]; SEPTIN8 (BioGRID) [PMID 28718761]; SEPTIN9 (BioGRID) [PMID 28718761]; SERBP1 (BioGRID) [PMID 28718761]; SH2D4A (BioGRID) [PMID 28718761]; SH3GL1 (BioGRID) [PMID 28718761]; SH3PXD2B (BioGRID) [PMID 28718761]; SIPA1L3 (BioGRID) [PMID 28718761].
BICD2 interacts with SLAIN2 (BioGRID) [PMID 28718761]; SNCA (BioGRID) [PMID 28718761]; SNW1 (IntAct/BioGRID) [PMID 32296183, 34133714]; SNX4 (BioGRID) [PMID 28718761]; SNX9 (BioGRID) [PMID 28718761]; SORBS1 (BioGRID) [PMID 28718761]; ST7 (BioGRID) [PMID 28718761]; STAT3 (BioGRID) [PMID 28718761]; STAU1 (BioGRID) [PMID 36232890]; STXBP5 (BioGRID) [PMID 28718761]; SUFU (BioGRID) [PMID 28718761]; SUGT1 (BioGRID) [PMID 28718761]; SVIL (BioGRID) [PMID 28718761]; SYCE1 (BioGRID) [PMID 33961781]; SYNE3 (BioGRID) [PMID 34079125]; SYNJ1 (BioGRID) [PMID 28718761]; SYNJ2 (BioGRID) [PMID 28718761]; TAB1 (BioGRID) [PMID 28718761]; TAB2 (BioGRID) [PMID 28718761]; TAB3 (BioGRID) [PMID 28718761]; TANC1 (BioGRID) [PMID 28718761]; TANK (BioGRID) [PMID 28718761]; TBCB (BioGRID) [PMID 28718761]; TBCE (BioGRID) [PMID 28718761]; TBK1 (BioGRID) [PMID 28718761].
BICD2 interacts with TBRG4 (IntAct/BioGRID) [PMID 32296183]; TCEA2 (IntAct/BioGRID) [PMID 32296183]; TCEANC (IntAct/BioGRID) [PMID 32296183]; TCP10L (IntAct/BioGRID) [PMID 28514442, 33961781]; TES (BioGRID) [PMID 28718761]; TFCP2 (BioGRID) [PMID 28718761]; TFIP11 (BioGRID) [PMID 34133714]; TJP1 (BioGRID) [PMID 28718761]; TJP2 (BioGRID) [PMID 28718761]; TLN1 (BioGRID) [PMID 28718761]; TMEM131 (BioGRID) [PMID 28718761]; TMEM201 (BioGRID) [PMID 28718761]; TNIK (BioGRID) [PMID 28718761]; TNRC6A (BioGRID) [PMID 28718761]; TNS2 (BioGRID) [PMID 33961781]; TPD52L2 (BioGRID) [PMID 28718761]; TPR (BioGRID) [PMID 35831314]; TRDMT1 (BioGRID) [PMID 28718761]; TRIM14 (BioGRID) [PMID 29053956]; TRIM25 (BioGRID) [PMID 28718761]; TRIM67 (BioGRID) [PMID 36215168]; TRIP6 (BioGRID) [PMID 28718761]; TSGA10IP (IntAct/BioGRID) [PMID 32296183]; TSPAN15 (IntAct/BioGRID) [PMID 30021884]; TSR1 (BioGRID) [PMID 28718761].
BICD2 interacts with TTC1 (BioGRID) [PMID 28718761]; TTC17 (BioGRID) [PMID 28718761]; TTF2 (BioGRID) [PMID 28718761]; TUBB4B (BioGRID) [PMID 35271311]; TXLNG (BioGRID) [PMID 28718761]; UBAP1 (BioGRID) [PMID 28718761]; UBE2M (BioGRID) [PMID 28718761]; UBR3 (BioGRID) [PMID 33961781]; UNC5CL (IntAct/BioGRID) [PMID 28514442, 33961781]; USP15 (BioGRID) [PMID 28718761]; USP2 (IntAct/BioGRID) [PMID 32296183]; USP53 (BioGRID) [PMID 28718761]; USP54 (BioGRID) [PMID 28718761]; UTP14A (BioGRID) [PMID 34133714]; UTP14C (IntAct/BioGRID) [PMID 32296183]; VAPB (BioGRID) [PMID 28718761]; VCL (BioGRID) [PMID 28718761]; VIM (BioGRID) [PMID 34079125]; VIRMA (BioGRID) [PMID 29507755]; VPS18 (BioGRID) [PMID 33961781]; VPS33A (BioGRID) [PMID 33961781]; VPS41 (BioGRID) [PMID 33961781]; VRK3 (BioGRID) [PMID 28927264]; WASF2 (BioGRID) [PMID 28718761]; WASHC3 (IntAct/BioGRID) [PMID 28514442, 33961781].
BICD2 interacts with WASL (BioGRID) [PMID 28718761]; WDR18 (BioGRID) [PMID 28718761]; WHAMMP3 (BioGRID) [PMID 33961781]; WRAP73 (BioGRID) [PMID 28718761]; XPO1 (BioGRID) [PMID 26673895]; XPO7 (BioGRID) [PMID 35831314]; XPOT (BioGRID) [PMID 35831314]; YES1 (IntAct/BioGRID) [PMID 32296183]; YTHDF1 (BioGRID) [PMID 34133714]; ZBTB2 (BioGRID) [PMID 33301849]; ZC2HC1A (BioGRID) [PMID 28718761]; ZC2HC1C (IntAct/BioGRID) [PMID 32296183]; ZC3H7A (BioGRID) [PMID 28718761]; ZMAT2 (IntAct/BioGRID) [PMID 32296183]; ZNF185 (BioGRID) [PMID 28718761]; ZNF417 (IntAct/BioGRID) [PMID 32296183]; ZNF598 (BioGRID) [PMID 28718761]; ZNF624 (IntAct/BioGRID) [PMID 32296183]; ZNF648 (IntAct/BioGRID) [PMID 32296183]; ZNF669 (IntAct/BioGRID) [PMID 32296183]; ZNF670 (IntAct/BioGRID) [PMID 32296183]; ZRANB1 (IntAct/BioGRID) [PMID 19615732, 35944360]; ZSCAN12 (IntAct/BioGRID) [PMID 32296183]; ZSCAN23 (IntAct/BioGRID) [PMID 32296183].
BICD2 is in a complex with DCTN1 (CORUM) [PMID 28883039]; DYNC1I1 (CORUM) [PMID 28883039].